GO term: primary methylamine oxidase activity
Species: Drosophila melanogaster
Database: Gene Ontology annotations
Description: Catalysis of the reaction: a primary methyl amine + H2O + O2 = an aldehyde + H2O2 + NH4+.
Identifier: GO:0008131
Synonyms: primary-amine:oxygen oxidoreductase (deaminating) activity
Parent terms: is a monoamine oxidase activity
Child terms with annotated genes: D-amino-acid oxidase activity (2)
Aspect: molecular function
Evidence codes: IEA electronic annotation

Genes annotated directly (1):
- shps (sheepish): enables, IEA

Further genes annotated to more specific terms (2):
- Daao2 (D-amino acid oxidase 2)
- Daao1 (D-amino acid oxidase 1)
